# FGL2

Organism: Homo sapiens
Source: miEAA, miRTarBase mature

microRNAs (3):
- hsa-miR-155-5p
- hsa-miR-26b-5p
- hsa-miR-335-5p
